ADF(WBbt:0005660)
Caenorhabditis elegans, WormEnrichr library Anatomic Associations WormBase 2018

Set type: genes associated with an anatomical structure

Genes (75):
aho-3, bas-1, C33A12.4, cank-26, cat-1, cat-4, ceh-19, che-7, cho-1, csk-1, daf-2, daf-25, die-1, dkf-1, dop-6, dpy-14, dyf-11, dyf-3, dylt-1, efn-2, egl-30, egl-43, elpc-1, elpc-3, flp-21,
glb-5, gpa-10, gpa-13, ins-1, ins-7, inx-19, K07C11.10, kvs-1, lin-11, lite-1, lst-1, mab-3, mapk-15, mgl-3, mod-5, mps-1, mps-2, mps-3, ncs-1, nhr-36, nhr-67, nlp-3, nlp-7, nphp-1, nphp-4,
npr-2, npr-5, ntr-1, ntr-2, ocr-2, odr-3, odr-4, odr-8, osm-3, osm-9, pnc-1, qdpr-1, R102.2, snf-5, src-1, srh-142, syg-1, tax-6, tba-9, tmc-1, tph-1, trak-1, ttx-7, unc-17, Y55D5A.1
